Organism: Homo sapiens
Source: Harmonizome dataset HMDB Metabolites of Enzymes
Set type: metabolite
Association: protein-metabolite associations by manual literature curation
Measurement: association by literature curation

Genes (30):
- CANT1 (calcium activated nucleotidase 1)
- ENTPD1 (ectonucleoside triphosphate diphosphohydrolase 1)
- ENTPD3 (ectonucleoside triphosphate diphosphohydrolase 3)
- ENTPD4 (ectonucleoside triphosphate diphosphohydrolase 4)
- ENTPD5 (ectonucleoside triphosphate diphosphohydrolase 5)
- ENTPD6 (ectonucleoside triphosphate diphosphohydrolase 6)
- ENTPD8 (ectonucleoside triphosphate diphosphohydrolase 8)
- GCK (glucokinase)
- HK2 (hexokinase 2)
- HK3 (hexokinase 3)
- NME1 (NME/NM23 nucleoside diphosphate kinase 1)
- NME2 (NME/NM23 nucleoside diphosphate kinase 2)
- NME3 (NME/NM23 nucleoside diphosphate kinase 3)
- NME4 (NME/NM23 nucleoside diphosphate kinase 4)
- NME5 (NME/NM23 family member 5)
- NME6 (NME/NM23 nucleoside diphosphate kinase 6)
- NME7 (NME/NM23 family member 7)
- PCK1 (phosphoenolpyruvate carboxykinase 1)
- PCK2 (phosphoenolpyruvate carboxykinase 2, mitochondrial)
- PFKL (phosphofructokinase, liver type)
- PFKM (phosphofructokinase, muscle)
- PFKP (phosphofructokinase, platelet)
- PKLR (pyruvate kinase L/R)
- PKM (pyruvate kinase M1/2)
- SUCLA2 (succinate-CoA ligase ADP-forming subunit beta)
- SUCLG1 (succinate-CoA ligase GDP/ADP-forming subunit alpha)
- SUCLG2 (succinate-CoA ligase GDP-forming subunit beta)
- UCK1 (uridine-cytidine kinase 1)
- UCK2 (uridine-cytidine kinase 2)
- UCKL1 (uridine-cytidine kinase 1 like 1)

Gene set: IDP
A purine ribonucleoside 5'-diphosphate having inosine as the nucleobase. (Chemical Entities of Biological Interest Ontology, CHEBI_17808)
Link: http://www.hmdb.ca/metabolites/HMDB03335
